Cell type: Cancer stem cell, Lung, Lung Cancer
Species: Homo sapiens
Database: CellMarker 2.0
Papers: Expression and mutational analysis of MET in human solid cancers. Genes, chromosomes & cancer 2008 (PMID 18709663) | Nestin as a marker of cancer stem cells. Cancer science 2015 (PMID 25940879) | Clinicopathological significance of ALDH1A1 in lung, colorectal, and breast cancers: a meta-analysis. Biomarkers in medicine 2015 (PMID 26230297) | CD44: More than a mere stem cell marker. The international journal of biochemistry & cell biology 2016 (PMID 27640754) | Introduction to Cancer Stem Cells: Past, Present, and Future. Methods in molecular biology (Clifton, N.J.) 2017 (PMID 28986882) | Nicotine inhibits CD24 expression in Lewis lung carcinoma cells by upregulation of RAS expression. International journal of oncology 2018 (PMID 29845249) | IL-32γ suppresses lung cancer stem cell growth via inhibition of ITGAV-mediated STAT5 pathway. Cell death & disease 2019 (PMID 31263095) | LncRNA AY promotes hepatocellular carcinoma metastasis by stimulating ITGAV transcription. Theranostics 2019 (PMID 31285770)
Tissue: Lung
Condition: Lung Cancer

Marker genes (17):
- ABCG2 (ATP binding cassette subfamily G member 2 (JR blood group)): reported as CDw338; experiment (PMID 31372228); review (PMID 33188876)
- ALCAM (activated leukocyte cell adhesion molecule): reported as CD166; experiment (PMID 28986882); review (PMID 33188876)
- ALDH1A1 (aldehyde dehydrogenase 1 family member A1): reported as ALDH1; experiment (PMID 26230297, 28986882, 31263095); review (PMID 33188876)
- CD24 (CD24 molecule): experiment (PMID 29845249)
- CD44 (CD44 molecule (IN blood group)): experiment (PMID 28986882, 31372228); review (PMID 25940879, 27640754, 31722999, 33188876)
- EPCAM (epithelial cell adhesion molecule): review (PMID 33188876)
- ITGA6 (integrin subunit alpha 6): reported as CD49f; review (PMID 33188876)
- KIT (KIT proto-oncogene, receptor tyrosine kinase): reported as CD117; review (PMID 33188876)
- MET (MET proto-oncogene, receptor tyrosine kinase): experiment (PMID 18709663)
- NANOG (Nanog homeobox): review (PMID 25940879)
- OTC4: experiment (PMID 31285770)
- PLAUR (plasminogen activator, urokinase receptor): reported as CD87; review (PMID 33188876)
- PODXL-1: review (PMID 33188876)
- POU5F1 (POU class 5 homeobox 1): reported as OCT4; experiment (PMID 31263095); review (PMID 25940879)
- PROM1 (prominin 1): reported as CD133; experiment (PMID 28986882, 31263095, 31372228); review (PMID 33188876)
- SOX2 (SRY-box transcription factor 2): experiment (PMID 31285770)
- THY1 (Thy-1 cell surface antigen): reported as CD90; experiment (PMID 28986882); review (PMID 25940879, 27640754, 33188876)
